ribosomal small subunit biogenesis (GO:0042274)
Mus musculus, miEAA, GO Annotations indirect mature

microRNAs (13):
- mmu-miR-3082-5p
- mmu-miR-329-3p
- mmu-miR-3473c
- mmu-miR-124-3p
- mmu-miR-5099
- mmu-miR-665-3p
- mmu-miR-9-5p
- mmu-miR-5135
- mmu-miR-707
- mmu-miR-362-3p
- mmu-miR-139-5p
- mmu-miR-343
- mmu-miR-1a-3p
